negative regulation of T cell activation
Homo sapiens, Harmonizome dataset GO Biological Process Annotations 2023

Any process that stops, prevents, or reduces the frequency, rate or extent of T cell activation. (Gene Ontology, GO_0050868)

Link: http://amigo.geneontology.org/amigo/term/GO_0050868
Set type: biological process
Association: gene-biological process associations from curated gene annotations
Measurement: association by literature curation

Genes (50):
- CD80 (CD80 molecule)
- VSIR (V-set immunoregulatory receptor)
- PAG1 (phosphoprotein membrane anchor with glycosphingolipid microdomains 1)
- CEACAM1 (CEA cell adhesion molecule 1)
- IFNB1 (interferon beta 1)
- LAPTM5 (lysosomal protein transmembrane 5)
- LILRB1 (leukocyte immunoglobulin like receptor B1)
- GLMN (glomulin)
- CD274 (CD274 molecule)
- VTCN1 (V-set domain containing T cell activation inhibitor 1)
- CTSG (cathepsin G)
- CEBPB (CCAAT enhancer binding protein beta)
- HLA-G (major histocompatibility complex, class I, G)
- ILDR2 (immunoglobulin like domain containing receptor 2)
- ARG1 (arginase 1)
- FGL1 (fibrinogen like 1)
- TIPE2 (TNF alpha induced protein 8 like 2)
- SPN (sialophorin)
- SDC4 (syndecan 4)
- CR1 (complement C3b/C4b receptor 1 (Knops blood group))
- PTPN22 (protein tyrosine phosphatase non-receptor type 22)
- PLA2G2D (phospholipase A2 group IID)
- SFTPD (surfactant protein D)
- DLG5 (discs large MAGUK scaffold protein 5)
- JAK3 (Janus kinase 3)
- RIPOR2 (RHO family interacting cell polarization regulator 2)
- DUSP3 (dual specificity phosphatase 3)
- LGALS3 (galectin 3)
- PDCD1LG2 (programmed cell death 1 ligand 2)
- CD86 (CD86 molecule)
- HLA-DRB1 (major histocompatibility complex, class II, DR beta 1)
- VSIG4 (V-set and immunoglobulin domain containing 4)
- IL4I1 (interleukin 4 induced 1)
- LILRB2 (leukocyte immunoglobulin like receptor B2)
- PLA2G2F (phospholipase A2 group IIF)
- IL10 (interleukin 10)
- FOXP3 (forkhead box P3)
- GPNMB (glycoprotein nmb)
- IFNL1 (interferon lambda 1)
- TIGIT (T cell immunoreceptor with Ig and ITIM domains)
- LAX1 (lymphocyte transmembrane adaptor 1)
- TNFRSF21 (TNF receptor superfamily member 21)
- IFNA2 (interferon alpha 2)
- HAVCR2 (hepatitis A virus cellular receptor 2)
- LILRB4 (leukocyte immunoglobulin like receptor B4)
- PLA2G2E (phospholipase A2 group IIE)
- NCKAP1L (NCK associated protein 1 like)
- PLA2G2A (phospholipase A2 group IIA)
- PLA2G5 (phospholipase A2 group V)
- FCGR2B (Fc gamma receptor IIb)
